# NADPH-iron-sulfur [2Fe-2S] protein oxidoreductase activity

Organism: Saccharomyces cerevisiae S288C
Source: Gene Ontology annotations
Aspect: molecular function
Evidence codes: IDA direct assay; IEA electronic annotation

Catalysis of the reaction: 2 oxidized [2Fe-2S]-[protein] + NADPH = 2 reduced [2Fe-2S]-[protein] + NADP+ + H+.

Genes annotated directly (1):
- TAH18 (NAPDH-dependent diflavin reductase): enables, IDA PMID:20802492; IEA

Identifier: GO:0160246
Parent terms: is a oxidoreductase activity, acting on iron-sulfur proteins as donors, NAD or NADP as acceptor
